# positive regulation of osteoblast proliferation

Organism: Homo sapiens
Source: Gene Ontology annotations
Aspect: biological process
Evidence codes: IBA biological aspect of ancestor; IDA direct assay; IEA electronic annotation; ISS sequence or structural similarity

Any process that activates or increases the rate or extent of osteoblast proliferation.

Genes annotated directly (9):
- ITGAV (integrin subunit alpha V): involved in, IEA
- BMP2 (bone morphogenetic protein 2): involved in, ISS; IEA
- SOX8 (SRY-box transcription factor 8): involved in, ISS
- TMEM119 (transmembrane protein 119): involved in, IDA PMID:20025746; IBA; IEA
- LTF (lactotransferrin): involved in, IDA PMID:15166119
- ITGB3 (integrin subunit beta 3): involved in, IEA
- CCN1 (cellular communication network factor 1): involved in, IDA PMID:20675382
- FBLN5 (fibulin 5): involved in, IEA
- HPSE (heparanase): involved in, IDA PMID:20309870; IEA

Identifier: GO:0033690
Synonyms: up regulation of osteoblast proliferation; up-regulation of osteoblast proliferation; upregulation of osteoblast proliferation
Parent terms: is a positive regulation of cell population proliferation; is a regulation of osteoblast proliferation
Regulates: positively regulates osteoblast proliferation
